Organism: Xenopus laevis
Source: Alliance of Genome Resources disease annotations
Evidence codes: IEA electronic annotation

Associated genes (1):
- tpp1.L (tripeptidyl peptidase I L homeolog): implicated via orthology, IEA based on TPP1 (Hsa)

Disease: neuronal ceroid lipofuscinosis 2
A neuronal ceroid lipofuscinosis that is characterized by 'curvilinear' profile lipopigment pattern and has material basis in homozygous or compound heterozygous mutation in the TPP1 gene on chromosome 11p15.
Identifier: DOID:0110726
Synonyms: CLN2; Jansky-Bielschowsky disease; neuronal ceroid lipofuscinosis 2 variable age at onset; neuronal ceroid lipofuscinosis type 2
Parent terms: is a autosomal recessive disease; is a neuronal ceroid lipofuscinosis
